GO term: glycerol biosynthetic process
Species: Macaca mulatta
Database: Gene Ontology annotations
Description: The chemical reactions and pathways resulting in the formation of glycerol, 1,2,3-propanetriol, a sweet, hygroscopic, viscous liquid, widely distributed in nature as a constituent of many lipids.
Identifier: GO:0006114
Synonyms: glycerol anabolism; glycerol biosynthesis; glycerol formation; glycerol synthesis
Parent terms: is a glycerol metabolic process; is a alditol biosynthetic process
Aspect: biological process
Evidence codes: IBA biological aspect of ancestor; IEA electronic annotation

Genes annotated directly (3):
- PCK2 (phosphoenolpyruvate carboxykinase 2, mitochondrial): involved in, IBA
- PCK1 (phosphoenolpyruvate carboxykinase 1): involved in, IBA
- PGP (phosphoglycolate phosphatase): involved in, IEA
